PMC3597092 F3
Homo sapiens, Enrichr library PFOCR Pathways 2023

Study: PMC3597092
Set type: genes read from a pathway figure of a published paper
Resource: https://pfocr.wikipathways.org/

Genes (10):
BAAT, CYP7A1, FAS, FGF15, FGF19, SULT2A1, SULT2A4, SULT2A5, SULT2A6, UGT2B4
